microRNA set: Insig2
Species: Mus musculus
Database: miEAA, miRTarBase mature

microRNAs (19):
- mmu-miR-1894-3p
- mmu-miR-466l-5p
- mmu-miR-377-3p
- mmu-miR-466o-3p
- mmu-miR-30e-5p
- mmu-miR-96-5p
- mmu-miR-466f-3p
- mmu-miR-1187
- mmu-miR-466a-5p
- mmu-miR-466k
- mmu-miR-329-3p
- mmu-miR-466i-5p
- mmu-miR-466m-3p
- mmu-miR-362-3p
- mmu-miR-1970
- mmu-miR-466e-5p
- mmu-miR-466d-5p
- mmu-miR-599
- mmu-miR-466p-5p
